Curated Gene Ontology annotations of one organism
Evidence codes: IDA direct assay; IMP mutant phenotype

extracellular region (cellular component, GO:0005576)
- Q8T117 (Erythrocyte-binding protein Bd37): located in, IDA PMID:7868251

plasma membrane (cellular component, GO:0005886)
- Q8T117: located in, IDA PMID:7868251

host cell surface binding (molecular function, GO:0046812)
- Q8T117: enables, IDA PMID:18035372; enables, IMP PMID:18035372

Organism: Babesia divergens
